# Gait Ataxia

Organism: Homo sapiens
Source: Harmonizome dataset DisGeNET Gene-Phenotype Associations
Set type: phenotype
Association: gene-phenotype associations curated from genetic association studies
Measurement: genetic association by data aggregation from genome-wide association and other genetic association studies

A type of ataxia characterized by the impairment of the ability to coordinate the movements required for normal walking. Gait ataxia is characteirzed by a wide-based staggering gait with a tendency to fall. (Human Phenotype Ontology, HP_0002066)

Genes (165):
SLC19A3, RFXANK, POU3F4, CAPN1, SCYL1, PDP1, GTPBP2, TECPR2, MT-ND2, AFG3L2, PAK1, ERCC3, SIL1, PRNP, ATXN7, CHAMP1, TGM6, RRM2B, BRAT1, MAB21L1, GRM1, PMPCA, TRH, DDX3X, MT-ATP6,
HIP1, WWOX, TUBB4A, CBLN1, PLA2G6, CTBP1, FXN, RAB11B, NUP62, CACNA1A, TBP, CAV1, FAT2, FBXO41, PPP1R15B, UBTF, DNAJC3, GAD1, ATP1A3, FMR1, ERCC2, FGF14, SLC52A2, MECP2, CSF1R,
ATAD3A, VLDLR, PMP22, GPAA1, SQSTM1, CACNA2D2, TMEM240, OPHN1, CACNA1G, SLC25A4, TRIO, FLVCR1, MIPEP, VPS13D, MT-ND4, MT-ND3, KCND3, ATXN8, SLC9A6, MT-ND5, SPG7, PNPLA6, BEAN1, TRPC3, RFX5,
GBA2, DOCK3, HLA-DQB1, UROC1, HERC1, ATN1, KIF1C, ANO10, ATXN3, ARCN1, PPP2R2B, APTX, SAR1A, COQ2, CCDC88C, POLG, COA7, BSCL2, ITPR1, TWNK, ATXN2, MARS2, MME, NOP56, RORB,
DKK1, MECR, RFXAP, GCH1, ZFYVE9, PSAP, UBA5, ADSL, SLC9A1, PDYN, CIITA, ERCC8, TCF4, LMNB2, ELOVL4, KCNC3, GDAP2, GRID2, SPTBN2, SLC2A1, CLCN2, POLG2, EEF2, SACS, SCARB2,
GTF2H5, ELOVL5, STUB1, HSD17B4, TH, TMEM106B, ATXN10, PRKCG, RFC1, RNF113A, MT-ND6, SLC18A2, TPP1, HTT, EIF2S3, MT-ND1, PEX6, ATP6V1A, DARS2, ATCAY, ERMARD, MPZ, SYNJ1, MAN2B1, ELP1,
AP1S2, SYNE1, RUBCN, ADAR, DNAJC6, MRE11, PLD3, TANGO2, GTF2E2, SETX, IFRD1, PODXL, CWF19L1, CUL4B, MPLKIP

Link: https://www.disgenet.org/browser/0/1/0/C0751837
